# naringin BOSS

Organism: Homo sapiens
Source: Enrichr library DSigDB
Set type: genes related to a drug: targets, kinase assay hits, perturbation signatures and literature links
Resource: http://tanlab.ucdenver.edu/DSigDB/DSigDBv1.0/

Genes (22):
- ABCA1 (ATP binding cassette subfamily A member 1)
- BBS9 (Bardet-Biedl syndrome 9)
- BCL2 (BCL2 apoptosis regulator)
- CASP3 (caspase 3)
- CDT1 (chromatin licensing and DNA replication factor 1)
- CEACAM1 (CEA cell adhesion molecule 1)
- EHMT2 (euchromatic histone lysine methyltransferase 2)
- EPHB2 (EPH receptor B2)
- GPX1 (glutathione peroxidase 1)
- HLP (hyperkeratosis lenticularis perstans)
- HPSE (heparanase)
- IL6 (interleukin 6)
- INS (insulin)
- ISYNA1 (inositol-3-phosphate synthase 1)
- MPO (myeloperoxidase)
- POLD4 (DNA polymerase delta 4, accessory subunit)
- SLC7A1 (solute carrier family 7 member 1)
- SLCO1A2 (solute carrier organic anion transporter family member 1A2)
- SLCO2B1 (solute carrier organic anion transporter family member 2B1)
- TAOK1 (TAO kinase 1)
- TNF (tumor necrosis factor)
- UBE2N (ubiquitin conjugating enzyme E2 N)
